Organism: Homo sapiens
Source: Harmonizome dataset HMDB Metabolites of Enzymes
Set type: metabolite
Association: protein-metabolite associations by manual literature curation
Measurement: association by literature curation

Genes (80):
- ATP11A (ATPase phospholipid transporting 11A)
- PIGX (phosphatidylinositol glycan anchor biosynthesis class X)
- PITPNA (phosphatidylinositol transfer protein alpha)
- PLEKHA8 (pleckstrin homology domain containing A8)
- PLCD3 (phospholipase C delta 3)
- PIGF (phosphatidylinositol glycan anchor biosynthesis class F)
- PLCD1 (phospholipase C delta 1)
- PLCXD1 (phosphatidylinositol specific phospholipase C X domain containing 1)
- ATP8A2 (ATPase phospholipid transporting 8A2)
- PLSCR2 (phospholipid scramblase 2)
- PTDSS1 (phosphatidylserine synthase 1)
- PIK3CG (phosphatidylinositol-4,5-bisphosphate 3-kinase catalytic subunit gamma)
- ATP10D (ATPase phospholipid transporting 10D (putative))
- ATP8B1 (ATPase phospholipid transporting 8B1)
- PLCB1 (phospholipase C beta 1)
- PLCE1 (phospholipase C epsilon 1)
- PIGL (phosphatidylinositol glycan anchor biosynthesis class L)
- TPTE2 (transmembrane phosphoinositide 3-phosphatase and tensin homolog 2)
- PLTP (phospholipid transfer protein)
- PLCG1 (phospholipase C gamma 1)
- PIGZ (phosphatidylinositol glycan anchor biosynthesis class Z (Gwada blood group))
- ATP11B (ATPase phospholipid transporting 11B (putative))
- PISD (phosphatidylserine decarboxylase)
- PLSCR1 (phospholipid scramblase 1)
- PIGC (phosphatidylinositol glycan anchor biosynthesis class C)
- PITPNB (phosphatidylinositol transfer protein beta)
- PLCZ1 (phospholipase C zeta 1)
- PLSCR4 (phospholipid scramblase 4)
- PITPNM1 (phosphatidylinositol transfer protein membrane associated 1)
- PTDSS2 (phosphatidylserine synthase 2)
- ATP11C (ATPase phospholipid transporting 11C (ATP11C blood group))
- PLCXD2 (phosphatidylinositol specific phospholipase C X domain containing 2)
- PIP4P1 (phosphatidylinositol-4,5-bisphosphate 4-phosphatase 1)
- ATP8B2 (ATPase phospholipid transporting 8B2)
- PIGO (phosphatidylinositol glycan anchor biosynthesis class O)
- PLSCR5 (phospholipid scramblase family member 5)
- PREX1 (phosphatidylinositol-3,4,5-trisphosphate dependent Rac exchange factor 1)
- PIGG (phosphatidylinositol glycan anchor biosynthesis class G (EMM blood group))
- PIGV (phosphatidylinositol glycan anchor biosynthesis class V)
- PLCH1 (phospholipase C eta 1)
- ATP10A (ATPase phospholipid transporting 10A (putative))
- PIK3CA (phosphatidylinositol-4,5-bisphosphate 3-kinase catalytic subunit alpha)
- PIK3CB (phosphatidylinositol-4,5-bisphosphate 3-kinase catalytic subunit beta)
- PIP4P2 (phosphatidylinositol-4,5-bisphosphate 4-phosphatase 2)
- INPP5D (inositol polyphosphate-5-phosphatase D)
- PLCB4 (phospholipase C beta 4)
- PIGT (phosphatidylinositol glycan anchor biosynthesis class T)
- PIGB (phosphatidylinositol glycan anchor biosynthesis class B)
- PIK3C3 (phosphatidylinositol 3-kinase catalytic subunit type 3)
- ACAP1 (ArfGAP with coiled-coil, ankyrin repeat and PH domains 1)
- PIGQ (phosphatidylinositol glycan anchor biosynthesis class Q)
- PIGW (phosphatidylinositol glycan anchor biosynthesis class W)
- ATP8B3 (ATPase phospholipid transporting 8B3)
- PIGM (phosphatidylinositol glycan anchor biosynthesis class M)
- PLA1A (phospholipase A1 member A)
- CAVIN2 (caveolae associated protein 2)
- PIGS (phosphatidylinositol glycan anchor biosynthesis class S)
- PIGA (phosphatidylinositol glycan anchor biosynthesis class A)
- PIGH (phosphatidylinositol glycan anchor biosynthesis class H)
- PIGN (phosphatidylinositol glycan anchor biosynthesis class N)
- PLCD4 (phospholipase C delta 4)
- PLCG2 (phospholipase C gamma 2)
- PLCB3 (phospholipase C beta 3)
- PIGU (phosphatidylinositol glycan anchor biosynthesis class U)
- PLSCR3 (phospholipid scramblase 3)
- ATP10B (ATPase phospholipid transporting 10B (putative))
- PLCB2 (phospholipase C beta 2)
- ASAP1 (ArfGAP with SH3 domain, ankyrin repeat and PH domain 1)
- ATP8B4 (ATPase phospholipid transporting 8B4 (putative))
- PITPNM2 (phosphatidylinositol transfer protein membrane associated 2)
- PITPNM3 (PITPNM family member 3)
- PLCH2 (phospholipase C eta 2)
- INPPL1 (inositol polyphosphate phosphatase like 1)
- ATP8A1 (ATPase phospholipid transporting 8A1)
- PTEN (phosphatase and tensin homolog)
- PLCXD3 (phosphatidylinositol specific phospholipase C X domain containing 3)
- PIGY (phosphatidylinositol glycan anchor biosynthesis class Y)
- PIK3CD (phosphatidylinositol-4,5-bisphosphate 3-kinase catalytic subunit delta)
- PITPNC1 (phosphatidylinositol transfer protein cytoplasmic 1)
- ATP9A (ATPase phospholipid transporting 9A)

Gene set: PI(18:2(9Z,12Z)/18:2(9Z,12Z))
Link: http://www.hmdb.ca/metabolites/HMDB09850
